Ndufc1
Mus musculus, miEAA, miRTarBase mature

microRNAs (7):
- mmu-miR-362-3p
- mmu-miR-935
- mmu-miR-669c-3p
- mmu-miR-466q
- mmu-miR-466f-3p
- mmu-miR-329-3p
- mmu-miR-467f
